Gene list: substantia
Species: Homo sapiens
Database: Harmonizome dataset GeneRIF Biological Term Annotations
Set type: biological term
Association: gene-biological term associations from literature-supported statements describing functions of genes
Measurement: association by literature curation

Genes (53):
CNR1, VDR, NFKB1, CXCR4, CP, GFRA2, TNFRSF1A, NCS1, SOD1, LRRK2, TNF, SNCA, KCNJ6, PARP1, PARK7, SLC18A2, CXCL12, FGF2, SEPTIN4, GLRX2, AGT, AGTR1, SOD2, FOXO3, ARF6,
HIF1A, HERPUD1, FLOT1, APOD, OGG1, SELENOP, PHB1, PRKN, GFRA1, DDIT4, GDNF, ALDH1A1, PVALB, NUCLEOLIN, DRD2, FTL, CALB1, POLG, AGTR2, RBFOX3, HRH3, FADD, ATP6AP2, TH, RHEB,
C1QA, GABRA1, FTMT
